# PPP3CB

Organism: Homo sapiens
Source: Harmonizome dataset Pathway Commons Protein-Protein Interactions
Set type: interacting protein
Association: protein-protein associations from low-throughput or high-throughput protein-protein interaction data
Measurement: association by data aggregation

protein phosphatase 3, catalytic subunit, beta isozyme.  (NCBI Entrez Gene Database, 5532)

Genes (638):
AAK1, AAMP, ACAT1, ACTA2, ACTB, ACTBL2, ADISSP, AGL, AGO1, AGO2, AHSA1, ALB, ALDH3A2, ALYREF, ANK2, ANKFY1, AP5Z1, ARG1, ATG16L1, ATG3, ATG4B, ATG7, ATP2B1, ATP2B2, ATP2B3,
ATP2B4, ATP5F1A, ATP5F1B, ATP6V1G2, AZGP1, BAG3, BCL2L2-PABPN1, C18orf32, C1QBP, CABIN1, CACNA1A, CACNA1B, CACNA1C, CACNA1D, CACNA1E, CACNA1H, CACNA2D2, CACNA2D3, CACNB1, CACNB2, CACNB3, CACNB4, CACNG2, CACNG4, CAD,
CALM1, CALR, CANX, CAPZB, CARM1, CATSPER1, CATSPER2, CATSPER3, CATSPER4, CATSPERB, CATSPERD, CATSPERG, CCDC47, CCDC85B, CCDC85C, CCL11, CCT2, CCT3, CCT6A, CCT7, CD247, CD3D, CD3E, CD3G, CD4,
CDC5L, CDCA2, CDSN, CEP76, CHTOP, CKAP4, CKB, CLIC2, CLTC, CLTCL1, CNGA1, CNGA3, CNGB1, CNGB3, CNST, COQ8A, CPSF6, CPVL, CSTA, CTPS1, CTSA, CUL3, CXCL10, CXCL11, CXCL13,
CXCL9, CXCR3, DAP3, DAZAP1, DDX1, DDX17, DDX21, DDX24, DDX3X, DDX5, DGAT2L7P, DHX15, DHX30, DHX36, DHX9, DLST, DNAAF10, DNAJA1, DNAJC10, DOK1, DOK7, DPF2, DSG1, DSG4, DSP,
DUT, DYNC1LI1, EBNA1BP2, EEF1A1, EEF1A2, EEF1B2, EEF1G, EEF2, EFTUD2, EIF2AK2, EIF4A1, ELAVL1, ENO1, ENO2, EPRS1, ERBB2, ERBB3, ERBIN, EWSR1, EXOSC3, FAU, FKBP1B, FLG2, FLNA, FOXK1,
FOXK2, FTO, FTSJ3, FUS, FZD2, G3BP1, G3BP2, GABARAP, GABARAPL2, GAPDH, GARS1, GFAP, GM2A, GNAI1, GNAI2, GNAI3, GNAO1, GNAZ, GPC6, GPI, GRB2, GRIK2, GRWD1, GSTP1, GTF3C3,
GTPBP4, GUCY2F, H1-10, H1-2, H2AC4, H2BC13, H2BC21, H4C6, HACD3, HADHA, HADHB, HCFC1, HCFC2, HLA-DRA, HLA-DRB1, HNRNPA0, HNRNPA1, HNRNPA2B1, HNRNPA3, HNRNPAB, HNRNPC, HNRNPD, HNRNPDL, HNRNPF, HNRNPH1,
HNRNPH2, HNRNPH3, HNRNPK, HNRNPL, HNRNPM, HNRNPR, HNRNPU, HNRNPUL1, HSD17B10, HSP90AA1, HSP90AA2P, HSP90AB1, HSP90B1, HSPA1B, HSPA1L, HSPA4, HSPA4L, HSPA5, HSPA6, HSPA7, HSPA8, HSPA9, HSPB1, HSPD1, HSPE1,
HSPH1, HTR3A, HTR3B, HTR3C, HTR3D, HYOU1, IFNG, IFNGR1, IGF2BP1, IGF2BP3, ILF2, ILF3, IMPDH2, IPO5, IQSEC1, IRAK1, IRAK2, IRF2, IRF2BP1, IRF2BP2, IRF2BPL, IRGQ, ITPR1, ITPR2, ITPR3,
JAK1, JAK2, JUN, JUP, KARS1, KEAP1, KHSRP, KIF18A, KRT1, KRT10, KRT13, KRT14, KRT16, KRT2, KRT24, KRT3, KRT31, KRT33B, KRT35, KRT5, KRT6A, KRT6B, KRT6C, KRT71, KRT75,
KRT76, KRT77, KRT78, KRT80, KRT82, KRT85, KRT9, KYAT3, LANCL1, LARP1, LCK, LGALS3BP, LIN7A, LMTK2, LRRC15, LUC7L2, LYAR, MAGED1, MAP1B, MARCHF7, MARS1, MATR3, MCCC2, MCOLN1, MCOLN2,
MCOLN3, MDH2, MIF, MKI67, MLH1, MOV10, MPP2, MTPN, MYBBP1A, MYOZ2, MYOZ3, NAP1L1, NAP1L4, NBR1, NCBP1, NEDD4, NEK9, NFATC1, NFATC2, NFATC3, NFATC4, NFKB1, NIPSNAP1, NIPSNAP2, NOC3L,
NOM1, NOP2, NPM1, NRG1, NUCLEOLIN, NUDT1, NUDT21, NUP210, NUP50, NUP88, ORAI1, P2RX1, P4HB, PABPC1, PABPC4, PABPN1, PACS1, PAICS, PAIP2, PCMT1, PDCD6, PDE4D, PDIA3, PDIA6, PDRG1,
PDXK, PEBP1, PF4, PFDN2, PFDN6, PFN1, PFN2, PHB1, PHB2, PHGDH, PIH1D1, PJA1, PKM, PKP1, PLOD1, PLOD3, PLRG1, POLR2E, PPIA, PPP1CA, PPP1CB, PPP1CC, PPP1R10, PPP1R11, PPP1R13B,
PPP1R13L, PPP1R18, PPP1R1B, PPP1R2, PPP1R7, PPP1R8, PPP1R9A, PPP1R9B, PPP2R1A, PPP3CA, PRDX1, PRDX2, PRDX3, PRDX4, PRDX6, PRKCI, PRKCQ, PRKDC, PRMT1, PRPF19, PRPF38B, PRPF6, PRPH, PSPC1, PTBP1,
PUF60, PURA, PWP1, PYGL, RAB11FIP5, RAE1, RANBP2, RANBP6, RASSF9, RBBP4, RBM28, RBM34, RBM39, RBM4B, RBMXL2, RCAN1, RCBTB1, RCN2, RFC1, RFC2, RFC4, RHOT1, RIF1, RO60, RPAP3,
RPL10, RPL10A, RPL10L, RPL11, RPL12, RPL13, RPL13A, RPL14, RPL15, RPL18, RPL19, RPL21, RPL22, RPL23, RPL23A, RPL24, RPL27, RPL28, RPL3, RPL30, RPL31, RPL34, RPL35A, RPL36, RPL4,
RPL5, RPL6, RPL7, RPL7A, RPL8, RPLP0, RPLP1, RPLP2, RPS10, RPS11, RPS13, RPS15A, RPS16, RPS17, RPS18, RPS19, RPS2, RPS20, RPS23, RPS24, RPS25, RPS3, RPS4X, RPS5, RPS6,
RPS7, RPS8, RPS9, RPTN, RRP1, RRP1B, RSL1D1, RTCB, RTRAF, RUVBL2, RYR1, RYR2, RYR3, S100A9, SCRIB, SDHA, SEC23A, SEC23B, SEC24C, SERBP1, SERPINB3, SERPINH1, SF3B4, SFPQ, SH3BP2,
SHOC2, SLC24A1, SLC24A2, SLC25A3, SLC25A5, SLC8A1, SLC8A2, SLC8A3, SMARCA4, SMARCB1, SMARCC1, SMARCC2, SMC1A, SNRNP200, SNRNP27, SNRNP70, SNRPA, SNRPB, SNRPC, SNRPD1, SNRPD2, SNRPD3, SNRPE, SNRPF, SNRPG,
SOCS3, SPTAN1, SPTBN1, SQSTM1, SRI, SRSF1, SRSF10, SRSF11, SRSF2, SRSF3, SRSF4, SRSF5, SRSF7, SSB, SSBP1, SSR4, STBD1, STIM1, STIP1, STRAP, STRBP, SYNCRIP, TAF15, TARDBP, TBC1D10C,
TBC1D2B, TCP1, TFG, TGM1, TGM3, THOC6, TIA1, TIAL1, TMC1, TMEM160, TNRC6B, TOMM70, TOP1, TOX4, TP53BP2, TPCN1, TPCN2, TPRN, TRA2A, TRAP1, TRDN, TRIM21, TRIM28, TRIM32, TRIM45,
TRPA1, TRPC1, TRPC3, TRPC4, TRPC4AP, TRPC5, TRPC6, TRPC7, TRPM1, TRPM2, TRPM3, TRPM6, TRPM7, TRPM8, TRPV1, TRPV2, TRPV3, TRPV4, TRPV5, TRPV6, TSLIG3A, TSR2, TTBK2, TUBA1C, TUBA4A,
TUBB, TUBB1, TUBB4B, TUBGCP3, TUFM, TUT4, TXN, U2AF1, U2AF2, UBA5, UBA52, UBC, UNC80, URI1, VIM, VPS25, VPS36, VSIG8, WBP2, WDR12, WDR5, WDR62, WDR77, WDR82, WNT5A,
XRCC5, XRCC6, XRN2, YAE1, YBX1, YBX3, YLPM1, YTHDC2, YWHAE, YWHAZ, ZAP70, ZFYVE9, ZNF638

Link: http://www.ncbi.nlm.nih.gov/gene/5532
